Organism: Canis lupus familiaris
Source: Gene Ontology annotations
Aspect: biological process
Evidence codes: IEA electronic annotation

Genes annotated directly (1):
- PVALB (parvalbumin): involved in, IEA

GO term: excitatory chemical synaptic transmission
Synaptic transmission that results in an excitatory postsynaptic potential.
Identifier: GO:0098976
Parent terms: is a chemical synaptic transmission
